GOCC_ISWI_TYPE_COMPLEX
Mus musculus, MSigDB 2026.2.Mm, GO cellular component

ISWI-type complex

Exact source: GO:0031010

Members (15):
- Bacc1 (BPTF associated chromatin complex component 1)
- Baz1a (bromodomain adjacent to zinc finger domain 1A)
- Baz1b (bromodomain adjacent to zinc finger domain, 1B)
- Baz2a (bromodomain adjacent to zinc finger domain, 2A)
- Bptf (bromodomain PHD finger transcription factor)
- Cecr2 (CECR2, histone acetyl-lysine reader)
- Chrac1 (chromatin accessibility complex 1)
- Hmgxb4 (HMG box domain containing 4)
- Luzp1 (leucine zipper protein 1)
- Pole3 (polymerase (DNA directed), epsilon 3 (p17 subunit))
- Rbbp4 (retinoblastoma binding protein 4, chromatin remodeling factor)
- Rbbp7 (retinoblastoma binding protein 7, chromatin remodeling factor)
- Rsf1 (remodeling and spacing factor 1)
- Smarca1 (SNF2 related chromatin remodeling ATPase 1)
- Smarca5 (SNF2 related chromatin remodeling ATPase 5)
